# ANPIRTOLINE

Organism: Homo sapiens
Source: Probes & Drugs

Targets (5):
- HTR1A (5-hydroxytryptamine receptor 1A): modulator
- KMT2A (lysine methyltransferase 2A): biochemical pActivity 4.4
- MEN1 (menin 1): biochemical pActivity 4.4
- CYP1A2 (cytochrome P450 family 1 subfamily A member 2): biochemical pActivity 4.5
- HTR1B (5-hydroxytryptamine receptor 1B): modulator
